# TG(20:4(5Z,8Z,11Z,14Z)/20:3(5Z,8Z,11Z)/20:5(5Z,8Z,11Z,14Z,17Z))

Organism: Homo sapiens
Source: Harmonizome dataset HMDB Metabolites of Enzymes
Set type: metabolite
Association: protein-metabolite associations by manual literature curation
Measurement: association by literature curation

Genes (34):
APOB, LIPF, DGAT2, CEL, PNPLA4, LPL, PNLIPRP2, CD36, APOA1, DGAT1, CPT1A, PLB1, SLC27A1, MOGAT2, CPT2, CPT1B, MGLL, PNPLA3, PNLIP, APOC3, MOGAT1, P4HB, PNLIPRP1, APOA5, LIPG,
LIPA, LIPE, LIPC, APOE, MOGAT3, CETP, APOA4, MTTP, CES1

Link: http://www.hmdb.ca/metabolites/HMDB54151
